Gene list: penile disease
Species: Homo sapiens
Database: Harmonizome dataset DISEASES Text-mining Gene-Disease Association Evidence Scores
Set type: disease
Association: gene-disease associations from automated text-mining of biomedical literature
Measurement: association by text-mining

Genes (186):
PDE5A KLK3 KLHL27 GNRH1 PRL ADRA1D IFNA2 SHBG TGFB1 CUL9 BMP2K HFE BCR WASHC4 NOS3 AR INS ACE SMAD3 SMAD2 TRH POMC SEPTIN3 RPL6 VIP
PHB2 TF TTR LHB FLAD1 PDLIM2 TGFB3 NOS1 CLCF1 NDUFB9 SNRPD1 PTN DCN IFNA1 SOD2 FN1 KLK15 AKTIP CCN2 ZNF135 DECR1 SIRPA TGFBR1 CD80 MVD
USH1G MPIG6B KCNMA1 GNB1L LACTB HJV HBA1 SHC4 HOXA13 LIF HBA2 TFR2 NPS CFD MINK1 ACTA1 MCM3 MYRF ADRA1A DNTT AAAS NAA50 ADCYAP1 SMTN APEX1
HRH1 SMAD6 EZR HDAC2 FTL PEX19 POLK ZDHHC23 SMAD7 CD79A ALPG ALPP ALPL MRAP HAMP FMR1 CLNK NPTXR SHH CCL2 UGT2B7 PDE4A AIM2 ACOT13 BDNF
IGF1 RBMS1 ECI1 CD34 IGLL5 TIMP1 GRHL1 SERPINE1 FBLIM1 CDKN2A NPPC POLI CAMP SRCIN1 H2AX RNASE3 PI3 INA TGFB2 CD2 SRD5A2 GRAP CAV1 ATF3 LAX1
PER3 C3 LYVE1 MCM8 EIF4E PIP DCXR ANXA1 ADA CD58 WNT2 SERPINH1 FGF2 NAMPT ARHGDIA CD6 PTER TSKU SETD1A CRP UROS BMP2 SMAD4 IL2 PTGS2
ID2 ELAVL1 CCND1 GNAS AMD1 ELN MMP11 CSN3 NPY FTH1 FST RPIA TAGLN FLNA PLG MSTN TP53 ALLC HLA-DRB1 CASK TFG SARS1 NOVA2 REN PCLAF
LATS2 HMOX1 SRR SACS GP2 ALB TRPC6 IL6 SLC40A1 HCRT CRH
